Disease: dystonia
Species: Mus musculus
Database: Alliance of Genome Resources disease annotations
Description: A movement disease that is characterized by involuntary muscle contractions causing repetitive or twisting movements.
Identifier: DOID:543
Synonyms: adult-onset dystonia; adult onset dystonias; adult onset idiopathic focal dystonias; adult onset idiopathic torsion dystonias; autosomal dominant familial dystonia; Autosomal Recessive Familial Dystonia
Parent terms: is a movement disease; is a Dyskinesias
Child terms with annotated genes: deafness-dystonia-optic neuronopathy syndrome (4); generalized dystonia (8); focal dystonia (6); multifocal dystonia (2); segmental dystonia (1); autosomal recessive Segawa syndrome (1); Parkinson's disease 14 (1); dystonia 28, childhood-onset (1); dystonia 30 (1); dystonia 31 (1); dystonia 32 (1); dystonia 33 (1); episodic kinesigenic dyskinesia 3 (1); dystonia 35, childhood-onset (1); dystonia 37, early-onset with striatal lesions (1); dystonia 22, juvenile-onset (1); dystonia 22, adult-onset (1); paroxysmal nonkinesigenic dyskinesia 3 (2); early-onset dystonia and/or spastic paraplegia (3); dopamine transporter deficiency syndrome (3); hypermanganesemia with dystonia (2); Siddiqi syndrome (2); childhood-onset dystonia with optic atrophy and basal ganglia abnormalities (1); myoclonic dystonia (5); DOPA-responsive dystonia (1); dystonia 9 (1); glucose transporter type 1 deficiency syndrome 2 (1); paroxysmal nonkinesigenic dyskinesia 1 (1); dystonia 12 (2); sepiapterin reductase deficiency (1); Rolandic epilepsy-paroxysmal exercise-induced dystonia-writer's cramp syndrome (1); Leber hereditary optic neuropathy and dystonia (1); Episodic Kinesigenic Dyskinesia (1)
Evidence codes: IEA electronic annotation

Associated genes (17):
- Actb (actin, beta): implicated via orthology, IEA based on ACTB (Hsa)
- Atcay (ATCAY kinesin light chain interacting caytaxin): implicated via orthology, IEA based on Atcay (Rno)
- Atp2b4 (ATPase, Ca++ transporting, plasma membrane 4): marker via orthology, IEA based on Atp2b4 (Rno)
- Atp5f1b (ATP synthase F1 subunit beta): implicated via orthology, IEA based on ATP5F1B (Hsa)
- Bche (butyrylcholinesterase): marker via orthology, IEA based on BCHE (Hsa)
- Gch1 (GTP cyclohydrolase 1): implicated via orthology, IEA based on FOL2 (Sce), GCH1 (Hsa)
- Gnal (guanine nucleotide binding protein, alpha stimulating, olfactory type): implicated via orthology, IEA based on Gnal (Rno)
- Lipt2 (lipoyl(octanoyl) transferase 2 (putative)): implicated via orthology, IEA based on LIP2 (Sce)
- Penk (preproenkephalin): marker via orthology, IEA based on Penk (Rno)
- Scp2 (sterol carrier protein 2, liver): implicated via orthology, IEA based on SCP2 (Hsa)
- Spr (sepiapterin reductase): implicated via orthology, IEA based on SPR (Hsa)
- Timm8a1 (translocase of inner mitochondrial membrane 8A1): implicated via orthology, IEA based on TIMM8A (Hsa)
- Tor1a (torsin family 1, member A (torsin A)): implicated via orthology, IEA based on Torsin (Dme)
- Tor1b (torsin family 1, member B): implicated via orthology, IEA based on Torsin (Dme)
- Tor2a (torsin family 2, member A): implicated via orthology, IEA based on Torsin (Dme)
- Tor3a (torsin family 3, member A): implicated via orthology, IEA based on Torsin (Dme)
- Ube3c (ubiquitin protein ligase E3C): implicated via orthology, IEA based on UBE3C (Hsa)

Further genes annotated to more specific terms (49):
- Fitm1 (fat storage-inducing transmembrane protein 1)
- Tubb4a (tubulin, beta 4A class IVA)
- Prkra (protein kinase, interferon inducible double stranded RNA dependent activator)
- Slc39a14 (solute carrier family 39 (zinc transporter), member 14)
- Mecr (mitochondrial trans-2-enoyl-CoA reductase)
- Aopep (aminopeptidase O)
- Nup54 (nucleoporin 54)
- Slc2a1 (solute carrier family 2 (facilitated glucose transporter), member 1)
- Timm13 (translocase of inner mitochondrial membrane 13)
- Fbxo7 (F-box protein 7)
- mt-Atp6 (ATP synthase 6, mitochondrial)
- Tspoap1 (TSPO associated protein 1)
- Slc6a2 (solute carrier family 6 (neurotransmitter transporter, noradrenalin), member 2)
- Atp5mc2 (ATP synthase membrane subunit c locus 2)
- Prrt2 (proline-rich transmembrane protein 2)
- Th (tyrosine hydroxylase)
- Kcnn2 (potassium intermediate/small conductance calcium-activated channel, subfamily N, member 2)
- Fitm2 (fat storage-inducing transmembrane protein 2)
- Kctd2 (potassium channel tetramerisation domain containing 2)
- Tbc1d24 (TBC1 domain family, member 24)
- Atp5mc3 (ATP synthase membrane subunit c locus 3)
- Vps16 (VSP16 CORVET/HOPS core subunit)
- Slc18a2 (solute carrier family 18 (vesicular monoamine), member 2)
- Slc6a3 (solute carrier family 6 (neurotransmitter transporter, dopamine), member 3)
- Cacna1a (calcium channel, voltage-dependent, P/Q type, alpha 1A subunit)
- Slc30a10 (solute carrier family 30, member 10)
- Taf1 (TATA-box binding protein associated factor 1)
- Drd5 (dopamine receptor D5)
- Vps11 (VPS11, CORVET/HOPS core subunit)
- Atp5mc1 (ATP synthase membrane subunit c locus 1)
- Timm8b (translocase of inner mitochondrial membrane 8B)
- Kctd17 (potassium channel tetramerisation domain containing 17)
- Ano3 (anoctamin 3)
- Timm8a2 (translocase of inner mitochondrial membrane 8A2)
- Kcnu1 (potassium channel, subfamily U, member 1)
- Thap1 (THAP domain containing, apoptosis associated protein 1)
- H2-Ab1 (histocompatibility 2, class II antigen A, beta 1)
- Pla2g6 (phospholipase A2, group VI)
- Kmt2b (lysine (K)-specific methyltransferase 2B)
- Hpca (hippocalcin)
- Shq1 (SHQ1 homolog (S. cerevisiae))
- Kctd5 (potassium channel tetramerisation domain containing 5)
- Sgce (sarcoglycan, epsilon)
- Atp1a3 (ATPase, Na+/K+ transporting, alpha 3 polypeptide)
- Eif2ak2 (eukaryotic translation initiation factor 2-alpha kinase 2)
- Kcnma1 (potassium large conductance calcium-activated channel, subfamily M, alpha member 1)
- Tmem151a (transmembrane protein 151A)
- Pnkd (paroxysmal nonkinesiogenic dyskinesia)
- Col6a3 (collagen, type VI, alpha 3)
